Organism: Sus scrofa
Source: Gene Ontology annotations
Aspect: biological process
Evidence codes: IEA electronic annotation

Genes annotated directly (3):
- ADCY7 (adenylate cyclase 7): involved in, IEA
- GLRA1 (glycine receptor alpha 1): involved in, IEA
- GLRA2 (glycine receptor alpha 2): involved in, IEA

GO term: cellular response to ethanol
Any process that results in a change in state or activity of a cell (in terms of movement, secretion, enzyme production, gene expression, etc.) as a result of an ethanol stimulus.
Identifier: GO:0071361
Parent terms: is a response to ethanol; is a cellular response to alcohol
